# site of double-strand break

Organism: Caenorhabditis elegans
Source: Gene Ontology annotations
Aspect: cellular component
Evidence codes: IBA biological aspect of ancestor; IDA direct assay

A region of a chromosome at which a DNA double-strand break has occurred. DNA damage signaling and repair proteins accumulate at the lesion to respond to the damage and repair the DNA to form a continuous DNA helix.

Genes annotated directly (3):
- cosa-1 (Cyclin N-terminal domain-containing protein): is active in, IBA | located in, IDA PMID:22464324
- rad-51 (DNA repair protein RAD51 homolog): located in, IDA PMID:17983271
- wrn-1 (ATP-dependent helicase wrn-1): located in, IDA PMID:26691982

Genes annotated directly: is active in, IBA (14):
- C23H4.6 (AAA_23 domain-containing protein;RecF/RecN/SMC N-terminal domain-containing protein)
- cus-2 (17S U2 SnRNP complex component HTATSF1)
- D1007.8 (Nucleic acid-binding, OB-fold protein)
- ddb-1 (DNA damage-binding protein 1)
- gad-1 (Gastrulation defective protein 1)
- hpr-17 (uncharacterized protein)
- hsr-9 (Protein hsr-9)
- mre-11 (Double-strand break repair protein mre-11)
- polh-1 (DNA polymerase eta)
- rev-1 (DNA repair protein REV1)
- rpa-2 (Replication protein A C-terminal domain-containing protein)
- rpa-4 (RPA_C domain-containing protein;Replication protein A C-terminal domain-containing protein)
- smc-6 (Structural maintenance of chromosomes protein 6 homolog smc-6)
- T02C1.2 (RING-type E3 ubiquitin transferase)

Identifier: GO:0035861
Synonyms: site of DSB
Parent terms: is a site of DNA damage
